# GGCGGGG

Organism: Mus musculus
Source: miEAA, miRBase Seed family mature

microRNAs (1):
- mmu-miR-7687-5p
